Organism: Homo sapiens
Source: DGIdb

Targets (5):
- CYP3A4 (cytochrome P450 family 3 subfamily A member 4): PharmGKB
- DPP4 (dipeptidyl peptidase 4): inhibitor; ChEMBL, GuideToPharmacology
- DPP8 (dipeptidyl peptidase 8): inhibitor; GuideToPharmacology
- DPP9 (dipeptidyl peptidase 9): inhibitor; GuideToPharmacology
- FMO3 (flavin containing dimethylaniline monoxygenase 3): PharmGKB

Compound: TENELIGLIPTIN
